Organism: Homo sapiens
Source: Harmonizome dataset GO Biological Process Annotations 2025
Set type: biological process
Association: gene-biological process associations from curated gene annotations
Measurement: association by literature curation

Genes (17):
DEFB136, CLEC4C, CLEC7A, CLEC4A, BCL10, CLEC6A, DEFB119, DEFB4A, DEFB106A, CX3CR1, CARD9, RNASE8, RARRES2, DEFB114, PLCG2, CLEC4D, CLEC4E

Set: antifungal innate immune response
Link: http://amigo.geneontology.org/amigo/term/GO:0061760
